Organism: Homo sapiens
Source: miEAA, NPInter precursor

microRNAs (1):
- hsa-mir-320a

microRNA set: RPAP1
